Organism: Mus musculus
Source: MSigDB 2026.2.Mm, GO biological process

Members (11):
Asic1, Ggcx, Gnao1, Htr6, Nf1, Pnkd, Ppp1r9a, Prkn, Slc30a1, Syt1, Syt4

Set: GOBP_NEGATIVE_REGULATION_OF_NEUROTRANSMITTER_SECRETION
negative regulation of neurotransmitter secretion
Exact source: GO:0046929
